nerve growth factor production
Mus musculus, Gene Ontology annotations

The appearance of nerve growth factor (NGF) due to biosynthesis or secretion by cells in a neuron's target field, resulting in an increase in its intracellular or extracellular levels.

Identifier: GO:0032902
Synonyms: beta-nerve growth factor production; NGF production
Parent terms: is a neurotrophin production
Aspect: biological process
Evidence codes: IEA electronic annotation; ISO sequence orthology

Genes annotated directly (2):
- Furin (furin, paired basic amino acid cleaving enzyme): involved in, IEA; ISO
- Pcsk6 (proprotein convertase subtilisin/kexin type 6): involved in, IEA; ISO
